Gene set: abnormal thymus morphology
Species: Mus musculus (genes given as human orthologs)
Database: Harmonizome dataset MPO Gene-Phenotype Associations
Description: any structural anomaly of the primary lymphoid organ that is required for maturation of T cells (Mammalian Phenotype Ontology, MP_0000703)
Link: http://www.informatics.jax.org/searches/Phat.cgi?id=MP:0000703
Set type: phenotype
Association: gene-phenotype associations from phenotyping studies of knockout mice
Measurement: association by various assays depending on phenotype

Genes (343):
PATZ1, DAD1, FES, NCOR1, RFX5, IL7, SOCS1, CD3E, DNASE2, FZD9, EDNRA, RC3H1, WHRN, ETS1, TBX1, SLC22A6, HR, JAK3, RELB, NLK, TDP2, PBX1, DNMT3B, CXCR2, HTRA2,
TACC3, PRKDC, CYS1, MTOR, GADD45A, EWSR1, CYCS, SIX1, TNFRSF10A, SGPL1, TTC7A, ZEB1, AKT1, IKZF1, PAX3, TGM2, CDK6, RAG1, TNFRSF25, PIP, RUVBL2, WNT1, CDKN2C, ELAVL1, RAG2,
HYDIN, SOAT1, EYA1, JARID2, FYB1, TWIST2, PCLAF, ABCA1, AFF1, WWOX, KDELR1, MC2R, RUNX2, FGFR2, BCL2, ING1, BOK, IL2RB, EEF1A2, SYK, LRP2, DAB1, TCIRG1, TBATA, RRM2B,
BRCA2, CBFB, POLD1, GNAI2, CXCR4, NDST1, BAD, TRAF3, CTSV, XRCC4, RIPK1, GATA3, TOMM5, DMTF1, LRFN2, LMNA, TESPA1, PIK3CG, TRAF2, RHOH, ATCAY, PFDN1, MDC1, PPM1D, PAX9,
NCKAP1L, PPP3CB, CCNB2, MYB, ERAP1, SMAD7, SLC46A2, SMAD3, ZBTB1, PAX1, CD2AP, CD7, SAC3D1, HIVEP2, WAS, KMT2E, WIPF1, CCR7, ARID5B, BAG4, IL2RG, KITLG, CBL, TCF7, GABPA,
ECE1, NHEJ1, PTEN, DCLRE1C, CCR9, HOXA1, LIG4, RASSF2, TRAF6, ALDH1A2, PAG1, CACNB4, IL7R, LTBR, LAMP2, NCAPH2, CARMIL2, JAK1, DCK, CYLD, ARHGAP1, NOTCH3, BAG3, LTA, ASL,
ATM, PTPN6, FOXP3, PRKCQ, BCL11B, PRKCH, CYP11B2, SP4, FBLN1, IL15, CDKN2A, CD247, MAML1, PTPN2, ADRM1, NBN, ARHGAP5, STAT5B, ANK1, GNAS, SP3, BCL11A, NRAS, MAP3K14, GIMAP1-GIMAP5,
FADS2, FLI1, KIT, CHRD, WNT4, FOS, ADAMTS6, JAG2, PTCRA, STK36, ESR1, SELENBP1, CACNA1A, RASSF5, HAX1, TREX1, AP2B1, CCND3, PURA, DHRS7B, CD28, TBXT, BCL6, RIPPLY3, CTLA4,
VEGFA, FGF10, RHBDF1, PNP, CACNA2D2, NOTCH1, CRIP3, ABCC10, SATB1, RAD50, STK4, CDKN1B, KIFAP3, CTSD, CUX1, CACYBP, NFKB2, IKBKG, TCF12, IL6ST, CHD7, UNG, PKNOX1, ASXL1, FOXN1,
ELK4, PTPRC, RPL22, FGF23, EP300, SNAI2, STAT3, MDM2, LAIR1, SPI1, PLXND1, KL, ZFP36, LCN2, CASP3, CYP1A1, INPP5D, XRCC6, BHLHE40, HLA-DQA1, PIKFYVE, SIT1, CISH, NFATC2, COL10A1,
PCGF2, LAMA2, TET2, TNFSF11, CARM1, TCF3, CREBBP, CLEC4D, PCSK5, ZMPSTE24, FASLG, TPP2, PTPN22, SLC19A1, IRF1, RORA, TWSG1, PTTG1, ATMIN, XRCC5, CRKL, HELLS, KLF13, THEMIS, CORO1A,
TNFRSF8, ATG5, RECQL4, TRAT1, ATR, LAT, NFKBIA, GLRA1, RNF168, CSF1, FUS, CBX4, E2F1, RORC, HOXA3, RASGRP1, TNFSF10, MCM4, HOXB9, ERRFI1, PARL, BCL10, BAX, KISS1R, TNFRSF11A,
COMMD3-BMI1, ABCC4, RUNX1, CD5L, ARAF, IL10, ABL1, ITK, JMJD6, KAT6A, BRAF, IL13RA1, SERPINI2, ALPL, MSI2, TNF, NFAT5, RNF8, CTC1, LCP2, ZAP70, E2F4, FEN1, ITPKB, TP53,
TP53BP1, CD8B, VAV1, ID3, STUB1, LCK, FAS, GFI1, RNASEL, PHC1, CD3G, AIRE, GRAP2, RPL27A, LBR, PRSS16, APEX2, VDR
